# TG(24:0/20:3n6/22:1(13Z))

Organism: Homo sapiens
Source: Harmonizome dataset HMDB Metabolites of Enzymes
Set type: metabolite
Association: protein-metabolite associations by manual literature curation
Measurement: association by literature curation

Genes (34):
- P4HB (prolyl 4-hydroxylase subunit beta)
- LIPG (lipase G, endothelial type)
- LPL (lipoprotein lipase)
- CPT1B (carnitine palmitoyltransferase 1B)
- PNLIPRP2 (pancreatic lipase related protein 2 (gene/pseudogene))
- LIPC (lipase C, hepatic type)
- PNLIPRP1 (pancreatic lipase related protein 1)
- DGAT1 (diacylglycerol O-acyltransferase 1)
- CETP (cholesteryl ester transfer protein)
- APOE (apolipoprotein E)
- APOA4 (apolipoprotein A4)
- MGLL (monoglyceride lipase)
- CEL (carboxyl ester lipase)
- LIPF (lipase F, gastric type)
- PNLIP (pancreatic lipase)
- LIPA (lipase A, lysosomal acid type)
- LIPE (lipase E, hormone sensitive type)
- PNPLA4 (patatin like domain 4, phospholipase and triacylglycerol lipase)
- SLC27A1 (solute carrier family 27 member 1)
- APOA1 (apolipoprotein A1)
- APOC3 (apolipoprotein C3)
- MOGAT2 (monoacylglycerol O-acyltransferase 2)
- MOGAT3 (monoacylglycerol O-acyltransferase 3)
- APOB (apolipoprotein B)
- MOGAT1 (monoacylglycerol O-acyltransferase 1)
- CPT2 (carnitine palmitoyltransferase 2)
- CES1 (carboxylesterase 1)
- DGAT2 (diacylglycerol O-acyltransferase 2)
- PLB1 (phospholipase B1)
- CD36 (CD36 molecule (CD36 blood group))
- MTTP (microsomal triglyceride transfer protein)
- PNPLA3 (patatin like domain 3, 1-acylglycerol-3-phosphate O-acyltransferase)
- CPT1A (carnitine palmitoyltransferase 1A)
- APOA5 (apolipoprotein A5)

Link: http://www.hmdb.ca/metabolites/HMDB47444
